cytosol to endoplasmic reticulum transport
Arabidopsis thaliana, Gene Ontology annotations

The directed movement of substances from the cytosol to the endoplasmic reticulum of a cell.

Identifier: GO:0046967
Synonyms: cytosol to ER transport
Parent terms: is a intracellular transport; is a transmembrane transport
Aspect: biological process
Evidence codes: IGI genetic interaction

Genes annotated directly (1):
- TPR7 (Tetratricopeptide repeat (TPR)-like superfamily protein): acts upstream of or within, IGI with SGD:S000004283 PMID:22899711
